Organism: Homo sapiens
Source: Harmonizome dataset DisGeNET Gene-Disease Associations
Set type: disease
Association: gene-disease associations curated from genetic association studies
Measurement: genetic association by data aggregation from genome-wide association and other genetic association studies

Genes (63):
- ACVR1 (activin A receptor type 1)
- AKT1 (AKT serine/threonine kinase 1)
- AKT2 (AKT serine/threonine kinase 2)
- ATN1 (atrophin 1)
- ATRX (ATRX chromatin remodeler)
- BMPER (BMP binding endothelial regulator)
- BRCA2 (BRCA2 DNA repair associated)
- CAVIN2 (caveolae associated protein 2)
- CDK4 (cyclin dependent kinase 4)
- CDKN2A (cyclin dependent kinase inhibitor 2A)
- CEBPA (CCAAT enhancer binding protein alpha)
- CENPC (centromere protein C)
- CHEK1 (checkpoint kinase 1)
- CPM (carboxypeptidase M)
- DAXX (death domain associated protein)
- DDIT3 (DNA damage inducible transcript 3)
- DDR2 (discoidin domain receptor tyrosine kinase 2)
- EGFR (epidermal growth factor receptor)
- ERBB2 (erb-b2 receptor tyrosine kinase 2)
- FANCM (FA complementation group M)
- FBL (fibrillarin rRNA 2'-O-methyltransferase)
- FRS2 (fibroblast growth factor receptor substrate 2)
- FUS (FUS DNA/RNA binding protein)
- GGT1 (gamma-glutamyltransferase 1)
- GGTLC3 (gamma-glutamyltransferase light chain family member 3)
- GPT (glutamic--pyruvic transaminase)
- GRIN2C (glutamate ionotropic receptor NMDA type subunit 2C)
- HMGA2 (high mobility group AT-hook 2)
- HTR1E (5-hydroxytryptamine receptor 1E)
- IDH1 (isocitrate dehydrogenase (NADP(+)) 1)
- IDH2 (isocitrate dehydrogenase (NADP(+)) 2)
- IFNA1 (interferon alpha 1)
- IFNA13 (interferon alpha 13)
- IGF1R (insulin like growth factor 1 receptor)
- JUN (Jun proto-oncogene, AP-1 transcription factor subunit)
- KNTC1 (kinetochore associated 1)
- MDM2 (MDM2 proto-oncogene)
- MIB1 (MIB E3 ubiquitin protein ligase 1)
- MKI67 (marker of proliferation Ki-67)
- MLANA (melan-A)
- NANS (N-acetylneuraminate synthase)
- PLIN1 (perilipin 1)
- RABGEF1 (RAB guanine nucleotide exchange factor 1)
- RAD51AP1 (RAD51 associated protein 1)
- RAP1A (RAP1A, member of RAS oncogene family)
- SAT2 (spermidine/spermine N1-acetyltransferase family member 2)
- SLX4IP (SLX4 interacting protein)
- SMC5 (structural maintenance of chromosomes 5)
- STING1 (stimulator of interferon response cGAMP interactor 1)
- SYT1 (synaptotagmin 1)
- TAFAZZIN (tafazzin, phospholipid-lysophospholipid transacylase)
- TBPL1 (TATA-box binding protein like 1)
- TEN1 (TEN1 subunit of CST complex)
- TERF2 (telomeric repeat binding factor 2)
- TERF2IP (TERF2 interacting protein)
- TERT (telomerase reverse transcriptase)
- TIMP4 (TIMP metallopeptidase inhibitor 4)
- TNKS (tankyrase)
- TP53 (tumor protein p53)
- TSPAN31 (tetraspanin 31)
- TYRO3 (TYRO3 protein tyrosine kinase)
- XRCC1 (X-ray repair cross complementing 1)
- YAP1 (Yes1 associated transcriptional regulator)

Gene set: Atypical Lipoma
Link: https://www.disgenet.org/browser/0/1/0/C1266129
